# TTK (TTK protein kinase)

Organism: Homo sapiens
Source: KEA3, PTMsigDB library
Content: substrates from PTMsigDB

Substrates (12):
ABL1 ARHGEF17 BLM BUB1B CDCA8 CHEK2 HSP90AA1 HSPA9 MAD1L1 RMI2 TTK USP16
